microRNA set: negative regulation of G1/S transition of mitotic cell cycle (GO:2000134)
Species: Rattus norvegicus
Database: miEAA, GO Annotations mature

microRNAs (1):
rno-miR-29b-3p
